Organism: Caenorhabditis elegans
Source: Alliance of Genome Resources curated wild-type expression

Genes expressed here (3):
- ten-1 (EGF-like domain-containing protein;Teneurin-1;Tox-GHH domain-containing protein): (Nematoda Life Stage, in situ reporter) PMID:15936327
- elt-6 (Transcription factor elt-6): (Nematoda Life Stage, in situ reporter) PMID:11532911
- egl-18 (Putative transcription factor egl-18): (Nematoda Life Stage, in situ reporter) PMID:11532911

Structure: ABplapaapp
embryonic cell
Identifier: WBbt:0006175
Parent terms: is a embryonic cell
